Organism: Canis lupus familiaris
Source: Gene Ontology annotations
Aspect: biological process
Evidence codes: IEA electronic annotation

Genes annotated directly (1):
- DYSF (dysferlin): involved in, IEA

GO term: monocyte activation involved in immune response
The change in morphology and behavior of a monocyte resulting from exposure to a cytokine, chemokine, cellular ligand, or soluble factor, leading to the initiation or perpetuation of an immune response.
Identifier: GO:0002280
Parent terms: is a myeloid cell activation involved in immune response; is a monocyte activation
